Cell type: Eosinophil, Sinonasal mucosa
Species: Homo sapiens
Database: CellMarker 2.0
Cell Ontology: CL:0000771
Papers: Relationship of eosinophils and plasma cells to biofilm in chronic rhinosinusitis. American journal of rhinology & allergy 2013 (PMID 23883798)
Tissue: Sinonasal mucosa
Condition: normal

Marker genes (1):
- EMBP: experiment (PMID 23883798)
